Organism: Homo sapiens
Source: ChEA3 tissue library, all tissues
Content: genes co-expressed with the factor in samples of this tissue

Co-expressed genes (300):
CAPN2, NT5E, FKBP1A, TPM4, ESAM, ITGB1, CAV1, TGFBR2, FOSL1, ACTN1, IGFBP4, WDR1, S100A16, EHD2, RSU1, PALM2AKAP2, MYOF, ARHGAP29, FRMD6, COL13A1, SH2B3, ABLIM3, PECAM1, ANO6, LIMS1,
PXN, LMNA, RHOC, TRAM2, MSN, TAGLN2, NIBAN2, CAVIN3, PLAU, LGALS1, TEK, PRSS23, EMP1, ANXA2, PTPN12, CTSA, TLN1, SRPX, PLP2, ICAM2, CLEC14A, CD59, SHC1, MYH9, LEPROT,
TRAM1, VEGFC, LRRC32, CAVIN1, TGFB1I1, ILK, ANTXR2, ZNF185, MMP14, PTGS1, TAX1BP3, CLIC4, GNG12, OSBPL3, VCL, PARVA, LTBP1, APCDD1L, CCDC9B, RAB27B, MBNL1, CD109, PEAR1, ITGA2, DAP,
PLIN3, NRP1, RGS10, RRAS, ANXA1, LOXL2, CD151, GNG11, MSRB3, CAV2, ADAM9, CRTAP, VIM, GALNT10, RHOA, ITGA3, EHD4, EMP3, CCND1, CAVIN2, STOM, KIRREL1, ECE1, GLIPR1, MVP,
FXYD5, MAX, BCL6B, SLC39A13, THBS1, ARHGAP18, FN1, EXT1, TNFRSF12A, BCAR3, PHLDA2, MICAL2, TMBIM1, ITGB3, LAMC1, SERPINE1, TUBB1, MYEOV, IFI16, CRIM1, SYDE1, OSMR, RGS18, TSPO, GAS6,
MFSD1, LTBP2, ECSCR, ROBO4, ACTN4, S100A6, PLEK2, STING1, SLC20A1, IGFBP6, SKAP2, DNMBP, SFXN3, XAGE1A, GSTO1, CAST, HMGA1, SLC10A3, S100A11, COL6A3, DDX11L2, CD164, PLVAP, SPOCD1, RUNX1,
ITGA5, RASA3, DAPP1, SERPINB6, ITPRIPL2, LAMA4, RUFY1, SEC61A1, TNFSF4, FLII, RP11-686D22.3, JCAD, PPP1R18, XAGE1B, EVC, CXCR2P1, EPHA2, TNFRSF1A, RUNX2, MMP2, SDC4, COL6A1, LRRC8C, MYCT1, SERINC3,
TUBB6, SMTN, SLFN5, TIMP2, S100A3, ARHGAP10, SH3KBP1, RBMS2, PPFIBP1, STEAP3, MYO1C, ATL3, MAP3K7CL, UBASH3B, MTPN, FOXC2, FLI1, TMOD3, RP11-1223D19.2, ZYX, LAMB1, SZRD1, HRH1, MPIG6B, GAS2L1,
WWTR1, DAB2, EFCAB14, PDCD6IP, CALCRL, ANXA5, PF4V1, ENG, TWSG1, F2R, ARPC1B, RNH1, TPM3, FZD6, ZDHHC5, TREML1, SMURF2, CATSPER1, CD44, ARSJ, DDX11L9, DDX11L1, RHOJ, FLNA, PHLDA1,
RP11-1180F24.1, FBLN5, TMEM123, RP11-578F21.9, PARP4, EXT2, PDLIM4, ACTR2, SELP, IGFBP7, CDK17, RIN1, FAM114A1, COL6A2, CDCP1, PXDN, ERLIN1, RALB, FAM120A, CTHRC1, SMAD3, CCN1, PDLIM7, SH3BGRL3, UBXN11,
CABP5, NR1H2, GP1BA, LOX, CASP4, ESYT2, TMEM109, LAYN, GPX8, CST2, SPSB1, RECK, CYB5R3, TIPARP, BMP6, TGM2, PRR29, FSTL1, DRAP1, CLDN5, CLMP, AFAP1, MAPKAP1, SRPRA, PTTG1IP,
ACVR1, MYLK, ANKRD28, TPP1, CLIC1, HEG1, ITPR3, NDST1, STK17A, LATS2, AKAP19, CAPZB, ETS1, ADAMTSL1, TPD52L2, GRAP2, NHERF2, VAMP3, NCOA4, MARVELD1, ADGRL4, JAK1, MYO1B, ADORA2B, NCBP2L

Transcription factor: ELK3 (ETS transcription factor ELK3)
